Set: PMC6065387-41598 2018 29837 MOESM4 ESM.xlsx-Class1 Sites Dispase Up-Gene Names
Species: Homo sapiens
Database: Enrichr library Rummagene signatures
Study: PMC6065387
Set type: gene sets mined from supplementary tables of open-access papers
Resource: https://rummagene.com/

Labelled up (244):
AKAP11 OSBPL3 RNF8 SCAMP3 HMGA1 MTDH SLC35B2 STXBP5 PHF20 ALYREF EZR DMXL1 RBM14-RBM4 PNPLA6 MDC1 CAMK2D RHBDF2 TRIM28 MAP4 STIM2 CDC23 TJP1 DDX42 SETMAR JCAD
PI4K2A RRP8 BAHCC1 ERBB2 ZRSR2 CDKAL1 CALD1 TMEM230 PRKAR2A ULK3 SRPK2 OSBPL11 RTEL1 ZNF148 AGFG1 CD2BP2 RELCH KRTCAP3 EXOC4 CHD1 UBA1 PNPLA2 CNBP SLC4A7 MET
RRP1B SGPP1 GIT1 MED1 PI4KA ANKIB1 FOSL2 MATR3 TMEM131 FOXO3 POLDIP2 EMSY CTPS1 EIF5 DPH7 ALS2 SORBS3 RPS20 DHCR7 GCFC2 ATF2 CCDC124 RBM14 RNF10 ZMYND8
CARMIL2 SNAP23 YJU2 CDCA3 NUP188 IMMT ZC3HC1 YPEL5 CTTNBP2NL PCM1 TAF4 CLK4 RIN1 CARMIL1 DBN1 NAV1 KLHDC4 WDCP TP53BP1 GPKOW BOD1L1 NSUN5 RANBP1 UBR4 PRRC2A
TRRAP ASAP1 CD2AP R3HCC1 NCAPH PDLIM5 TANC2 UMPS ARHGEF1 DENND4C FHIP2A MARCKSL1 OSBPL10 MTMR10 USP8 NEDD4L NUP205 GNG12 LMNA EVL STMN1 PACSIN3 EP400 NCKAP5L NSUN5P2
ZFYVE16 PTGES3L-AARSD1 FASN CPOX MAP1S MYO9B TFAM TAOK1 FHOD1 HNRNPU KIAA1671 ZRSR2P1 CAMSAP2 ANKHD1 ZMYM4 CEP350 ANKHD1-EIF4EBP3 NPLOC4 ATP11B LSM14A TANC1 PNN SHTN1 ADAR ZNF185
PHF3 SPECC1 PHC2 TACC3 NAB2 SIPA1L1 SIN3A STRN3 BOP1 ERF TEX2 EIF2AK3 SACK1H HMGCR ARAF PPFIBP1 PBRM1 EIF5B SLC7A6OS DCP1B TEAD3 KAT7 PDCD11 FKBP8 DBNDD1
LMNB2 TRIM25 FLCN AHCTF1 PKP4 MAPK3 VCL ACIN1 KRT18 ARHGAP12 PDAP1 NELFE KIAA0930 INPP5F NOP2 ZBTB21 LLGL2 SNTB2 EGFR SMPD4 RAPGEF2 GATAD2B EIF4ENIF1 ITGA3 ITPRID2
PRPF3 RAD23B FLNB UBAP2 POLDIP3 TOP2A SRRM2 NOP56 CIAPIN1 IGF2BP2 MYCBP2 ANO1 HDAC1 HUWE1 ZKSCAN1 PRPF40A MAPK1 AARSD1 ZNF638 NAMPT PPP1R13L TBC1D9B XPR1 SRRM1 AHNAK
ZYX PHF2 RBM7 SPTAN1 PRP4K MED24 RALY SLMAP ELAC2 NUP153 MYO1C SSH3 PDLIM7 CFAP36 TASOR2 PPP1R12A PLIN3 LAS1L ESF1
